pupil
Danio rerio, ZFIN single-gene phenotypes, by affected structure or process

Anatomical space that is located in the center of the iris and allows light to impinge on the retina.

Identifier: ZFA:0001283
Synonyms: pupils
Parent terms: is a anatomical entity; is a anatomical space; part of eye
Aspect: zebrafish anatomy

Genes whose perturbation gives this phenotype (20):
- abcb6a (ATP binding cassette subfamily B member 6 (LAN blood group) a): (morphology) WT + MO1-abcb6a ZDB-PUB-120111-26
- bum: (absent) bum<tg413/tg413> ZDB-PUB-100202-20; (decreased diameter) bum<tg413/tg413> ZDB-PUB-100202-20
- crb2b (crumbs cell polarity complex component 2b): (decreased size) crb2b<cbg16/cbg16> ZDB-PUB-200129-5
- dsl: (decreased size) dsl<nt8/nt8> (AB) ZDB-PUB-011217-9
- foxe3 (forkhead box E3): (decreased size) WT + MO1-foxe3 ZDB-PUB-060921-4; (absent) WT + MO1-foxe3 ZDB-PUB-060921-4; (decreased diameter) foxe3<s4001/s4001> (EKW) ZDB-PUB-180502-17
- gdf6a (growth differentiation factor 6a): (morphology) gdf6a<s327/s327> ZDB-PUB-130124-9
- hhip (hedgehog interacting protein): (decreased size) hhip<tc256d/tc256d> ZDB-PUB-970210-21; (quality) hhip<hu418b/hu418b> ZDB-PUB-060503-2; (decreased length) hhip<hu418b/hu418b> ZDB-PUB-050831-3; 3 more
- hsf1 (heat shock transcription factor 1): (decreased diameter) WT + MO1-hsf1 ZDB-PUB-061227-12
- lama1 (laminin subunit alpha 1): (irregularly shaped) WT + MO5-lama1 ZDB-PUB-060315-10; (irregularly shaped) WT + MO6-lama1 ZDB-PUB-060315-10; (decreased size) lama1<nt7/nt7> (AB) ZDB-PUB-011217-9
- mab21l1 (mab-21-like 1): (malformed) mab21l1<mw714/mw714> ZDB-PUB-210212-8; (decreased size) mab21l1<mw714/mw714> ZDB-PUB-210212-8
- occ: (decreased diameter) occ<w234/w234> (AB) ZDB-PUB-170420-6
- ptch1 (patched 1): (decreased size) ptch1<tj222/tj222> (AB) ZDB-PUB-091023-59; (decreased size) ptch1<tj222/tj222> ZDB-PUB-970210-21; (decreased size) ptch1<tq236/tq236> ZDB-PUB-970210-21
- shoc2 (SHOC2 leucine rich repeat scaffold protein): (increased distance pupil) shoc2<uky101/uky101> ZDB-PUB-181018-7
- sox11a (SRY-box transcription factor 11a): (decreased distance pupil) sox11a<ihb607/ihb607> (AB) ZDB-PUB-201020-32
- sufu (suppressor of fused homolog (Drosophila)): (decreased size) sufu<tm146d/tm146d> ZDB-PUB-970210-21; (size) sufu<tm146d/tm146d> ZDB-PUB-970210-16
- surf1 (SURF1 cytochrome c oxidase assembly factor): (decreased size) surf1<cri1/cri1> ZDB-PUB-230217-33
- uhrf1 (ubiquitin-like with PHD and ring finger domains 1): (decreased size) uhrf1<hi3020Tg/hi3020Tg> ZDB-PUB-101209-12
- unc45b (unc-45 myosin chaperone B): (decreased diameter) unc45b<sb60/sb60> ZDB-PUB-170525-7
- unm_au17: (decreased size) unm_au17<au17/au17> ZDB-PUB-121130-16
- yob: (decreased size) yob<tc251/tc251> ZDB-PUB-970108-4
